Organism: Homo sapiens
Source: DSigDB
Evidence: text mining of abstracts

Genes named with it (1):
- SMARCA5 (SNF2 related chromatin remodeling ATPase 5): PMID 21702325, 24715598, 22263329, 24571700, 23547491, 22016913

Compound: Sodium fluorophosphate
